# aging

Organism: Homo sapiens
Source: miEAA, miRPathDB GO Biological process mature

microRNAs (67):
- hsa-miR-572
- hsa-miR-494-3p
- hsa-miR-206
- hsa-miR-125a-5p
- hsa-miR-185-5p
- hsa-miR-296-3p
- hsa-miR-34a-3p
- hsa-miR-182-5p
- hsa-miR-5003-5p
- hsa-miR-138-5p
- hsa-miR-203a-3p
- hsa-miR-422a
- hsa-miR-892b
- hsa-miR-16-5p
- hsa-miR-29c-3p
- hsa-miR-128-3p
- hsa-miR-148a-3p
- hsa-miR-222-3p
- hsa-miR-193a-3p
- hsa-miR-200b-3p
- hsa-miR-153-3p
- hsa-miR-9-5p
- hsa-miR-125b-1-3p
- hsa-miR-143-3p
- hsa-miR-3617-5p
- hsa-miR-96-5p
- hsa-miR-223-3p
- hsa-miR-199a-5p
- hsa-miR-200c-3p
- hsa-miR-1908-5p
- hsa-miR-145-5p
- hsa-miR-125b-5p
- hsa-miR-21-5p
- hsa-miR-30a-5p
- hsa-miR-193b-3p
- hsa-miR-744-5p
- hsa-miR-2277-5p
- hsa-miR-1179
- hsa-miR-181b-5p
- hsa-miR-378a-3p
- hsa-miR-1255a
- hsa-miR-4720-3p
- hsa-miR-200a-3p
- hsa-miR-126-3p
- hsa-miR-34a-5p
- hsa-miR-451a
- hsa-miR-99a-5p
- hsa-miR-641
- hsa-miR-22-3p
- hsa-miR-543
- hsa-miR-26a-5p
- hsa-miR-155-5p
- hsa-miR-4804-3p
- hsa-miR-429
- hsa-miR-663a
- hsa-miR-146a-5p
- hsa-miR-29a-3p
- hsa-miR-490-5p
- hsa-miR-29b-3p
- hsa-miR-196b-5p
- hsa-miR-205-5p
- hsa-miR-1255b-5p
- hsa-miR-181a-5p
- hsa-miR-6716-3p
- hsa-miR-15a-5p
- hsa-miR-204-5p
- hsa-miR-708-5p
